Organism: Caenorhabditis elegans
Source: Gene Ontology annotations
Aspect: biological process
Evidence codes: IMP mutant phenotype

Genes annotated directly (2):
- gbf-1 (Golgi-specific brefeldin A-resistance guanine nucleotide exchange factor 1 homolog): involved in, IMP PMID:23840591
- snap-29 (Soluble NSF attachment protein 29): involved in, IMP PMID:21545795

Further genes annotated to more specific terms (87):
- aex-4 (t-SNARE protein aex-4)
- aex-6 (small monomeric GTPase)
- apg-1 (AP-1 complex subunit gamma)
- apt-9 (ADP-ribosylation factor-binding protein GGA1)
- B0478.3 (uncharacterized protein)
- best-1 (Bestrophin homolog 1)
- C03H5.4 (Phospholipase A2)
- C07E3.9 (Phospholipase A2)
- C31H1.5 (Phospholipase A(2))
- C34D4.4 (putative Golgi apparatus membrane protein-like protein C34D4.4)
- C56C10.9 (45 kDa calcium-binding protein)
- cla-1 (Protein clarinet)
- cpx-1 (Putative complexin-1)
- ddl-1 (WASH complex subunit homolog 3)
- ddl-2 (WASH complex subunit homolog 1)
- DH11.5 (C2 domain-containing protein)
- dhhc-14 (Palmitoyltransferase)
- dnj-14 (J domain-containing protein)
- egl-21 (Carboxypeptidase E)
- ehbp-1 (EH domain-binding protein 1)
- ekl-6 (RTP1_C1 domain-containing protein)
- exoc-7 (Exocyst complex component 7)
- exoc-8 (Exocyst component Exo84 C-terminal domain-containing protein;PH domain-containing protein)
- F35C11.5 (Phospholipase A2)
- F44B9.10 (Phospholipase A2)
- fat-3 (Delta(6)-fatty-acid desaturase fat-3;Fatty acid desaturase domain-containing protein)
- H23N18.5 (Venom protein)
- hipr-1 (Huntington interacting protein related 1)
- hrg-10 (DUF833-domain-containing protein)
- hrg-9 (Transport and Golgi organization protein 2 homolog)
- ida-1 (Receptor-type tyrosine-protein phosphatase-like ida-1)
- ify-1 (Securin-like protein)
- lin-7 (Protein lin-7 homolog)
- mat-1 (Cell division cycle protein 27 homolog)
- mfsd-6 (Major facilitator superfamily associated domain-containing protein)
- mig-14 (Protein wntless homolog)
- mom-1 (Protein-serine O-palmitoleoyltransferase porcupine)
- pkc-1 (Protein kinase C;Protein kinase C-like 1B)
- popl-7 (Protein kish)
- rab-10 (Ras-related protein Rab-10)
- rab-11.1 (Ras-related protein rab-11.1)
- rab-11.2 (Ras-related protein Rab-25)
- rab-3 (Ras-related protein Rab-3)
- rab-5 (small monomeric GTPase)
- rab-6.1 (Ras-related protein rab-6.1)
- rab-8 (Ras-related protein Rab-8A)
- rabr-1 (RAB family)
- rbf-1 (Rabphilin-1)
- rfip-2 (FIP-RBD domain-containing protein)
- ric-4 (Synaptosomal-associated protein)
- ric-7 (CRAL-TRIO domain-containing protein;DUF1336 domain-containing protein;uncharacterized protein)
- scm-1 (Secretory carrier-associated membrane protein)
- sec-10 (Exocyst complex component 5)
- sec-15 (Exocyst complex component 6)
- sec-3 (Exocyst complex component 1)
- sec-5 (Exocyst complex component 2)
- sec-6 (Exocyst complex component 3)
- sec-8 (Exocyst complex component 4)
- sep-1 (Separin homolog sep-1)
- snb-1 (Synaptobrevin-1)
- snn-1 (ATP-grasp domain-containing protein)
- snpn-1 (SNAPIN protein homolog)
- snt-1 (C2 domain-containing protein;Synaptotagmin-1)
- snt-2 (Synaptotagmin 2)
- snt-3 (C2 domain-containing protein)
- snt-4 (C2 domain-containing protein)
- snt-5 (C2 domain-containing protein)
- snt-6 (C2 domain-containing protein)
- syx-2 (Putative syntaxin-2)
- syx-3 (Putative syntaxin-3)
- syx-4 (Putative syntaxin-4)
- T27E4.1 (C2 domain-containing protein)
- tfg-1 (Protein tfg-1)
- tom-1 (Lethal giant larvae homologue 2 domain-containing protein;V-SNARE coiled-coil homology domain-containing protein)
- trpp-3 (Trafficking protein particle complex subunit 3 homolog)
- unc-10 (Rab-3-interacting molecule unc-10)
- unc-104 (Kinesin-like protein unc-104)
- unc-13 (Phorbol ester/diacylglycerol-binding protein unc-13;Protein kinase C)
- unc-18 (Acetylcholine regulator unc-18)
- unc-31
- unc-64 (Syntaxin-1A homolog)
- uncp-18 (Syntaxin-binding protein 1)
- vamp-8 (V-SNARE coiled-coil homology domain-containing protein)
- vha-5 (V-type proton ATPase 116 kDa subunit a 2)
- W04G3.10 (Phospholipase A(2))
- Y52B11A.8 (Phospholipase A2-like protein Y52B11A.8)
- Y69A2AL.2 (Phospholipase A2)

GO term: secretion
The controlled release of a substance by a cell or a tissue.
Identifier: GO:0046903
Parent terms: is a transport
Child terms with annotated genes: peptide secretion (1); icosanoid secretion (10); secretion by cell (78); acid secretion (1)
